Organism: Mus musculus
Source: RegNetwork

Targets (7):
- Notch1 (notch 1)
- Snw1 (SNW domain containing 1)
- Maml3 (mastermind like transcriptional coactivator 3)
- Maml1 (mastermind like transcriptional coactivator 1)
- Tle4 (transducin-like enhancer of split 4)
- Hesx1 (homeobox gene expressed in ES cells)
- Hes1 (hes family bHLH transcription factor 1)

Regulator: Tle3 (transducin-like enhancer of split 3)
